# cardiac septum development (GO:0003279)

Organism: Homo sapiens
Source: miEAA, GO Annotations indirect mature

microRNAs (28):
hsa-let-7i-5p, hsa-miR-101-3p, hsa-miR-1277-5p, hsa-miR-139-3p, hsa-miR-1827, hsa-miR-190a-3p, hsa-miR-219b-3p, hsa-miR-26b-5p, hsa-miR-302f, hsa-miR-346, hsa-miR-3613-3p, hsa-miR-4252, hsa-miR-448, hsa-miR-4537, hsa-miR-4722-5p, hsa-miR-4728-3p, hsa-miR-4768-3p, hsa-miR-5011-5p, hsa-miR-5694, hsa-miR-5700, hsa-miR-582-5p, hsa-miR-655-5p, hsa-miR-665, hsa-miR-6808-5p, hsa-miR-6840-3p,
hsa-miR-6893-5p, hsa-miR-940, hsa-miR-943
